microRNA set: skeletal muscle contraction (GO:0003009)
Species: Rattus norvegicus
Database: miEAA, GO Annotations indirect mature

microRNAs (4):
rno-miR-1-3p, rno-miR-181c-5p, rno-miR-199a-5p, rno-miR-27a-3p
